Gene list: HP_ABNORMAL_MORPHOLOGY_OF_THE_VESTIBULE_OF_THE_INNER_EAR
Species: Homo sapiens
Database: MSigDB 2026.2.Hs, Human Phenotype Ontology
Description: Abnormal morphology of the vestibule of the inner ear. A morphological abnormality of the vestibule, the central part of the osseous labyrinth that is situated medial to the tympanic cavity, behind the cochlea, and in front of the semicircular canals. [HPO_CONTRIBUTOR:DDD_mbitner-glidicz]
Exact source: HP:0011376

Members (37):
CHD7 RIT1 NRAS SOS1 SEMA3E KMT2D PI4KB BRAF KDM6A RRAS SLC26A4 SPRED2 RRAS2 FOXP2 EBF3 MAP3K7 ZSCAN10 FGFR2 SOX10 FOXI1 LZTR1 MRAS EYA1 DOT1L GREB1L
ATP6V1B1 CBL SOS2 SIX5 RAF1 KCNJ10 PTPN11 RASA2 ESRP1 SIX1 KRAS HRAS
